Organism: Mus musculus
Source: Gene Ontology annotations
Aspect: biological process
Evidence codes: IDA direct assay; IMP mutant phenotype; ISO sequence orthology; ISS sequence or structural similarity

Genes annotated directly (6):
- Xbp1 (X-box binding protein 1): involved in, ISS; ISO
- Kat5 (K(lysine) acetyltransferase 5): involved in, ISO
- Bmal1 (basic helix-loop-helix ARNT like 1): involved in, IMP PMID:28985504; ISS; ISO
- Arid5a (AT-rich interaction domain 5A): acts upstream of or within, IDA PMID:21346191
- Ep300 (E1A binding protein p300): involved in, ISO
- Cep295 (centrosomal protein 295): involved in, ISS; ISO

Further genes annotated to more specific terms (4):
Dip2a, Dip2b, Nfe2, Pml

GO term: positive regulation of protein acetylation
Any process that activates or increases the frequency, rate or extent of protein acetylation.
Identifier: GO:1901985
Synonyms: positive regulation of protein amino acid acetylation; up regulation of protein acetylation; up regulation of protein amino acid acetylation; up-regulation of protein acetylation; up-regulation of protein amino acid acetylation; upregulation of protein acetylation
Parent terms: is a positive regulation of protein modification process; is a regulation of protein acetylation
Regulates: positively regulates protein acetylation
Child terms with annotated genes: positive regulation of peptidyl-lysine acetylation (4)
